Gene set: Retinitis pigmentosa-deafness syndrome
Species: Homo sapiens
Database: Enrichr library Rare Diseases AutoRIF ARCHS4 Predictions
Set type: genes associated with a disease
Resource: https://amp.pharm.mssm.edu/geneshot/

Genes (200):
AACS, ABCA6, ABCA9, AC008072.1, ACOT11, ADAM32, ADAMTSL3, AGAP1, AGO3, AKAP6, AKR1B15, AL023806.1, ALG11, ANK2, AOPEP, AP002962.1, AP4S1, APBB2, ARHGAP21, ARHGAP28, ARHGEF12, ARHGEF9, ASB3, ASPA, ASTN2,
ATP10B, ATP9B, B3GAT1, BACE1, BLOC1S6, BMPR2, C2orf81, CADPS, CCDC122, CCDC125, CCDC144A, CCDC169, CCDC30, CDKL5, CECR7, CFAP221, CFAP69, CLASP2, CLIP1, CLN5, CNTNAP3B, CPLANE1, CSMD1, CSPG4P12, CYB5R5,
DCDC1, DIP2C, DNAAF9, DNAL1, DNM1P51, DPY19L2P2, DST, DYNAP, EFCAB12, EFCAB6, EFHC1, EML1, EPB41L4A, EPPIN, ERVW-1, FAM227A, FAM228B, FAM241A, FAM47E, FBXL2, FBXO15, FER, FGF13, FLRT2, FOXL2NB,
FRK, FRRS1L, FSIP2, FTO, GPR137C, GSG1, GSTO2, GTF2IP7, HCN1, HTN1, IMPG1, INTU, KALRN, KATNAL1, KCNC4, KCNE4, KCNV1, KIAA1328, KIF1B, KSR2, LHFPL5, LINC02898, LRP6, MAGI2, MBD5,
MCF2L, MCF2L2, MEIOC, MICAL3, MIPOL1, MORN3, MPDZ, MRTFB, MTRFR, MYLK3, MYORG, NCKAP1, NEDD4, NF1, NFASC, NIM1K, NOPCHAP1, NXNL2, ODF2L, OLA1P3, PCDHA4, PDE6A, PHLDB1, PLEKHA1, PLEKHA5,
POGZ, POTEC, PRDM7, PTPN3, RASEF, RBP3, REV3L, RGPD5, RGPD6, RILPL1, RNFT2, RP11-124L9.2, RP11-153M7.3, RP11-307A17.2, RP11-455G16.1, RP11-536C10.3, RPAP2, RPS6KL1, SAMD12, SBF2, SCD5, SHC4, SHISA9, SLC22A25, SLC25A16,
SLC4A8, SMAD2, SPATA6L, SPTLC3, SRD5A1, STARD9, STK33, TACC2, TCF23, TCTN1, TEX35, TEX9, TIGD1, TMEM182, TMEM212, TMEM45A, TNKS, TOGARAM2, TOR1AIP2, TPH2, TPRXL, TTC7B, TTLL7, TULP4, TYRO3,
UGGT2, UNC13C, UNC80, UTS2B, WDFY3, WTIP, XRCC2, ZBTB8B, ZC3H11D, ZFYVE9, ZHX3, ZNF19, ZNF233, ZNF280D, ZNF37A, ZNF382, ZNF445, ZNF471, ZNF483, ZNF621, ZNF670-ZNF695, ZNF704, ZNF969P, ZSCAN30, ZYG11B
